Organism: Rattus norvegicus
Source: UniBind robust binding sites (part 1 of 4)
Method: ChIP-seq peaks with a well-placed motif match, within 1000 bases of a transcription start site

Genes with a site, most supported first (9153):
ENSRNOG00000047821, Napa, Pak4, Abcc6, Mrgprb2, ENSRNOG00000056856, Aqp11, Mical2, Tmem219, Qprt, Nsmce4a, Wdr11, Slc22a18, Chka, Map3k11, Rnps1, Crebrf, ENSRNOG00000031208, Cluh, Bltp2, ENSRNOG00000051171, Nbr1, ENSRNOG00000054769, C1qtnf1, Scaf4,
Mylk, LOC147994120, Eif4g1, Slc25a1, Pex11g, ENSRNOG00000054511, Cdk8, Tecpr1, ENSRNOG00000060512, Kiaa1671, Pxmp2, C4bpb, Nuf2, ENSRNOG00000004553, Ephx1, Nek2, Lias, Rpl9, ENSRNOG00000056503, Slc2a9, Fgfr3, Nipsnap1, Igfbp1, Ddc, Zrsr2-ps1,
Ajuba, Tm9sf2, Btd, Ncoa4, Ldb3, Gdf15, Tm6sf2, Aadat, Slc25a4, Isca1, Rab24, Prelid1, Adtrp, Eci3, Slc17a2, Akr1c19, Optn, Phyh, Fam107b, Ino80c, Slc23a1, Pllp, Ces1d, Bhmt, Cdk7,
Itga1, Agxt2, Rai14, Amacr, Pklr, Pdzk1, Abcd3, AABR07013165.1, Acadm, Agpat1, ENSRNOG00000000419, Cfb, ENSRNOG00000031090, C20h6orf89, Gcc2, ENSRNOG00000060212, Sardh, Slc25a25, Prpf40a, Arl6ip6, F2, Cat, Rmdn3, Gchfr, Sord,
Zc3h6, Crnkl1, Cfap61, Ahcy, Gss, Neurl2, Ctsa, Pck1, ENSRNOG00000058726, Prkag2, Abcf2, Cidec, Hnrnpf, AC115420.4, Gys2, Smu1, Ptgr1, Lurap1l, ENSRNOG00000060163, Ptprf, Zfp69, LOC120103233, Rps6ka1, Pink1, ENSRNOG00000049609,
Akr7a3, Agmat, C5h1orf174, Preb, Apob, ENSRNOG00000055490, Rin3, Creb3l3, Gamt, Ptbp1, Hacl2, Chpt1, Inhbe, ENSRNOG00000055178, Rhpn1, Lgals2, Tef, Aco2, Phf5a, Pacsin2, Soat2, Arhgap42, Arcn1, Tmem25, Apoc3,
Mthfs, Mras, Abhd14a, Pcbp4, Cish, Xylb, ENSRNOG00000055201, Usp49, Klc4, Neurl3, Trak2, Acadl, Spp2, Ppip5k2, Gin1, Abracl, ENSRNOG00000053913, Zfp787, ENSRNOG00000038607, Apoc2, Apoe, Gsk3a, C1h19orf47, ENSRNOG00000056353, Lsr,
Lrp3, Aspdh, Rras, Snrnp70, Chd2, ENSRNOG00000051226, Abhd2, Rab30, Stard10, Rrm1, Rras2, Smg1, Acsm5, Acsm1, RGD1559600, Aqp8, Eif3c, LOC120100182, Rnh1, Cdhr5, ENSRNOG00000061963, Ppp6r3, Ndufs8, Unc93b1, Ccdc87,
Ccs, Ap5b1, Syvn1, Macrod1, Tkfc, Glyatl2, Il33, A1cf, Cpn1, Sema4g, Kazald1, Gbf1, As3mt, Nhlrc2, Dclre1a, Timd2, Plscr3, Shpk, Pipox, Hnf1b, AABR07030147.1, Grb7, Wnk4, ENSRNOG00000061083, Slc16a6,
Llgl2, Pcyt2, Tbcd, Rcan1, Nr1i2, Tmem41a, Lztr1, Smpd4, N4bp2l2, Camsap3, Cyp3a18, Arpc1b, Baiap2l1, Rac1, Dnaaf5, Tfr2, Tbl2, Dnajc30, Bud23, Rcc1l, Vps33a, Anapc5, Plbd2, Hnf1a, Acacb,
Hps4, Pole, Acmsd, Nucks1, ENSRNOG00000060611, Golt1a, Xpr1, Sec16b, Cop1, Cenpl, Fmo4, Mpc2, Adcy10, Kmo, Tmem63a, ENSRNOG00000059915, Sult1b1, Sepsecs, Add1, ENSRNOG00000052531, Xbp1, Urgcp, ENSRNOG00000051501, Sec24c, Rtraf,
Parp2, Rpph1, Rnase4, Mettl17, Pabpn1, Dhrs4, Cideb, ENSRNOG00000051196, Gata4, Actr8, Hacl1, Ccser2, Vegfc, Ankrd37, Vps37a, Cnot7, Gsr, Atp7b, ENSRNOG00000061995, Fgfr4, Kiaa1191, Sptlc1, Dtnbp1, Nqo2, Mplkip,
Gdi2, Riok3, Myo7b, Apbb3, Hsd17b4, Ndst1, Mbd2, Ccdc68, Acaa2, Ces4a, ENSRNOG00000060506, Enc1, Mast4, Ghr, Nadk2, Zfr, Lekr1, ENSRNOG00000062224, Sh3d19, Rps3a, Lamtor2, Ampd2, Dph5, ENSRNOG00000061832, LOC120101240,
Hadh, Trmt10a, Ssx2ip, ENSRNOG00000059921, AABR07044383.1, ENSRNOG00000028505, Ilrun, ENSRNOG00000054555, Gstt3, ENSRNOG00000001239, Susd2, Gucd1, Ak6, Arrdc1, Sptan1, Pkn3, Dolpp1, Gpr107, ENSRNOG00000052615, Mapkap1, Nek6, Cd302, ENSRNOG00000048524, Nostrin, Scrn3,
Cirsr, Caprin1, Depdc7, ENSRNOG00000004926, Stard7, Ap5s1, Cds2, Rin2, Xrn2, Chmp4b, Eif6, Abcb1a, Slc35b4, Tmem140, Tpk1, Gadd45a, Dqx1, Spr, Klf15, Thumpd3, Snora7b, Bcl2l13, Apobec1, Necap1, Mlf2,
Tnfrsf1a, Pzp2, Mgst1, Lactb2, Pnrc1, ENSRNOG00000050061, Abitram, Elp1, Alad, ENSRNOG00000057875, Slc35d1, Hpdl, Phactr4, Eya3, Crybg2, ENSRNOG00000022457, Ece1, Slc66a1, Akr7a2, Arhgef10l, Szrd1, Spsb1, Espn, Tnfrsf14, Gemin6,
Babam2, Rbks, Eif2b4, Snx17, Slc7a15, Id2, Sec23a, Mia2, ENSRNOG00000059712, Acot2, Heatr4, ENSRNOG00000046595, ENSRNOG00000044784, Atp5f1b, Pan2, ENSRNOG00000048878, Dohh, Eef2, Arid3a, Tmem259, ENSRNOG00000061260, Cyp4f1, Ube2n, Inhbc, ENSRNOG00000029292,
Zfat, Slc39a4, Gpt, Card10, ENSRNOG00000024177, Tob2, ENSRNOG00000008461, Cyp2d4, Dnajc22, Tmbim6, ENSRNOG00000057674, Sp1, ENSRNOG00000052170, Etfa, Nptn, Calml4, ENSRNOG00000057119, Mapk6, Ctsh, Pls1, Dnajc13, Wdr82, Abhd14b, Apeh, Csrnp1,
RGD1311745, Kif15, Ndufa11, Slc22a7, Vegfa, ENSRNOG00000028087, Hspd1, Tyw5, Maip1, Ndufs1, Eef1b2, Ctdsp1, Vil1, Nhej1, Abcb6, Ugt1a1, Hes6, Txlng, Ptges3l1, Rnf128, Nsdhl, Cetn2, Ifngr1, Aldh8a1, Enpp3,
Stx7, Tbpl1, Slc2a12, Iyd, ENSRNOG00000053052, Arid1b, Serac1, Gtf2h5, Acat2, Tcp1, Mrpl18, Slc22a1, Slc27a5, Epn1, ENSRNOG00000018621, Zfp541, ENSRNOG00000049661, Ap2s1, Foxa3, Sympk, Tomm40, Ccdc97, Snrpa, Actmap, Sertad3,
Plekhg2, Prodh2, Rgs9bp, Ankrd27, Siglecl1, Emc10, Garin5a, Prmt1, Aldh16a1, Kdelr1, Hps5, Uevld, Tubgcp5, ENSRNOG00000056932, Det1, Aen, Mfge8, Anpep, Blm, Stard5, Nox4, Me3, Hikeshi, Capn5, Ppfibp2,
Bmal1, Cyp2r1, Plekha7, Acsm3, Usp31, Dctn5, Palb2, Plk1, Nsmce1, Tbx6, Doc2a, Tbc1d10b, Sephs2, Zfp629, Phkg2, Stx4, Vkorc1, C1h10orf88, C1h10orf143, Bnip3, Stk32c, Sirt3, Psmd13, Lmntd2, Rassf7,
Tollip, Tssc4, Nadsyn1, Aldh3b1, Pitpnm1, Mrpl11, Klc2, Mus81, Frmd8, Atg2a, Esrra, Plaat3, Slc22a8, Slc22a6, Gng3, Mta2, Fads2, Vwce, Zfp91, Psat1, Vps13a, Aldh1a1, Tmem252, Plgrkt, Sgms1,
Pank1, ENSRNOG00000053699, ENSRNOG00000057564, Exoc6, Cyp26a1, Cyp2c22, Pdlim1, Hoga1, Pyroxd2, Got1, Abcc2, Cyp2c23, Ndufb8, ENSRNOG00000055411, Armh3, Pprc1, Stn1, ENSRNOG00000048121, Mpv17l, Pmm2, Tmem186, Abat, Vasn, Atp6v0c, Meiob,
Igfals, Uqcc4, Jmjd8, ENSRNOG00000050424, Bod1, Hnrnph1, Msantd5, Jade2, Skp1, Leap2, Mrpl22, Guk1, Flcn, Rasd1, Dhrs7b, Slc5a10, Ulk2, LOC120095420, Kcnab3, Chrnb1, Ctdnep1, ENSRNOG00000057661, Acadvl, Asgr2, Slc16a11,
Mir195, Mir497, Pfn1, Zfp3, Ctns, Serpinf2, Mir22, Mir6326, Traf4, Adap2, ENSRNOG00000055694, ENSRNOG00000059657, ENSRNOG00000060466, Scpep1, ENSRNOG00000054653, Luc7l3, Kat7, Slc35b1, Atp5mc1, Sp2, Psmb3, Cwc25, Nr1d1, ENSRNOG00000055695, Smarce1,
Nkiras2, Psmc3ip, Rpl27, Tmem106a, Rdm1, ENSRNOG00000056256, Dhx8, Plekhm1, ENSRNOG00000058343, Amz2, Wipi1, Caskin2, Tsen54, Unk, Trim65, Tk1, Afmid, Slc25a10, Aspscr1, Dus1l, Chmp2b, AABR07033287.1, Ltn1, Rwdd2b, Morc3,
Ripk4, Prdm15, Cep97, Nfkbiz, Nectin3, Spice1, Naa50, Ndufb4, Hgd, Hspbap1, Slc49a4, Hacd2, Itgb5, Dynlt2b, Cep19, Pigx, Lsg1, ENSRNOG00000001724, Fetub, Tra2b, Map3k13, Abcc5, Snap29, Pi4ka, Sdf2l1,
Pkp2, Spidr, Lnx2, Rnf6, Daglb, ENSRNOG00000001107, Asmtl, Zkscan1, Serpine1, Por, Nsun5, Baz1b, Abhd11, Stx2, Gtf2h3, Eif2b1, Arl6ip4, Zcchc8, Hpd, Atxn2, Acad10, Vsig10, Pxn, Sirt4, Mmab,
Ung, Coro1c, Iscu, Sart3, Tfcp2l1, Elk4, Mdm4, Etnk2, LOC148001616, Tmem183a, Ndufv3-ps1, Elf3, Timm17a, LOC120096437, Ivns1abp, Glul, ENSRNOG00000054898, Cep350, Tor1aip1, Serpinc1, Zbtb37, Fmo1, F5, Atp1b1, Tiprl,
Creg1, Tada1, ENSRNOG00000058096, Atf6, ENSRNOG00000059725, ENSRNOG00000047123, F11r, Igsf8, Fh, Srp9, ENSRNOG00000004101, C13h1orf115, Bpnt1, Eprs1, Smyd2, ENSRNOG00000053159, Slc26a1, Slc49a3, Nudt9, Hsd17b11, Plac8, Rassf6, Albfm1, Cox18, Mgst3l1,
Ugt2a3, Scfd2, Tec, Rell1, Med28, LOC120096758, Wfs1, ENSRNOG00000055319, Cfap184, Tada2b, ENSRNOG00000015255, Prr14l, Sfi1, Eif4enif1, Smtn, Tcn2, Mtfp1, Uqcr10, LOC134478783, Sun3, Pus10, Zswim8, Atxn7, Thoc7, Samd4a,
Tmem253, Hnrnpc, LOC120097224, Dock5, Msra, Elp3, Rhobtb2, Reep4, Sucla2, Esd, Nufip1, Gpalpp1, Akap11, Ubac2, Anxa11, Dcp1a, Tkt, Spcs1, Glt8d1, Ghitm, Use1, Gtpbp3, Mvb12a, Mast3, Slc25a42,
Atp13a1, Gpm6a, Cenpu, Fat1, ENSRNOG00000059962, Asah1, Micu3, Tti2, Lsm1, Bag4, Kat6a, Alg11, Kbtbd11, ENSRNOG00000056791, Lamp1, Cul4a, Pcid2, Proz, Naxd, Slc10a2, Fbp1, Fancc, Golm1, Ubqln1, Lect2,
Faf2, Rnf144b, ENSRNOG00000043288, Mir3566, Tmem14c, Gcnt2, ENSRNOG00000054925, ENSRNOG00000057157, Serpinb9d, E2f3, Gmnn, ENSRNOG00000054978, ENSRNOG00000051758, ENSRNOG00000055437, ENSRNOG00000059382, Arhgap12, Mtpap, Crem, Epc1, Net1, Atp5f1c, ENSRNOG00000062038, Dhtkd1, ENSRNOG00000062048, Nudt5,
Cdc123, Pter, Fundc2, Slc35d4, Osbpl1a, ENSRNOG00000047261, Rnf125, Zfp24, Elp2, Slc39a6, Mocos, LOC120098360, Dnajc18, Ik, Ndufa2, Fgf1, Spry4, Tmed7, Cep120, Dctn4, Malt1, Mppe1, Impa2, Myo5b, Scarna18,
Scarna17, C18h18orf32, Pstpip2, ENSRNOG00000052004, Naa12, Cndp2, Cyb5a, Usb1, ENSRNOG00000013460, Tom1, Gipc1, Otud4, Pard6a, Acd, Zfp90, Cdh1, LOC120098629, Dhx38, Ldhd, Bco1, Osgin1, Cotl1, Zc3h18, Cdh15, Spg7,
Zfp276, Vps9d1, Ccsap, AABR07044111.1, Ntpcr, Dhfr, ENSRNOG00000013673, Cmya5, AABR07007675.2, Ap3b1, Tbca, Hexb, Mir449c, Ndufs4, Mocs2, C9, Prlr, Dap, Ankrd33b, Marchf6, ENSRNOG00000032426, ENSRNOG00000013269, Pld1, Slc2a2, Mynn,
Dnajc19, Mccc1, ENSRNOG00000054039, Acad9, ENSRNOG00000038218, Rab33b, Spart, Rnf13, Fga, Fgb, Fhip1a, Cd1d1, Isg20l2, Mettl25b, Tmem79, Sema4a, Efna1, ENSRNOG00000054024, Flad1, Pmvk, Rps27, Chtop, C2cd4d, Tdrkh, Pogz,
ENSRNOG00000052421, Ensa, Otud7b, Mtmr11, ENSRNOG00000051852, Gphra, Notch2, Hmgcs2, Hao2, Magi3, Cept1, Dram2, Lrif1, ENSRNOG00000051467, Slc16a4, Rbm15, Dpyd, Alg14, Cnn3, Fnbp1l, Gar1, Pla2g12a, Etnppl, Adh1c, Prkacb,
Cryz, Tyw3, RT1-N2, Mrps18b, Ppp1r10, Atat1, Ppp1r18, Ehmt2, Bag6, ENSRNOG00000057778, Stk38, Zfand3, Ndufv3, ENSRNOG00000049970, Slc19a1, Ftcd, Pcnt, ENSRNOG00000060382, Upb1, Rwdd1, Pcbd1, Zbtb24, Snx3, Scml4, Pnpla7,
ENSRNOG00000029875, Tubb4b, Tprn, Qsox2, Inpp5e, Sec16a, LOC120102017, ENSRNOG00000054612, LOC134478804, AC111292.6, Stkld1, Surf4, Vav2, Rxra, Phyhd1, Tor1a, Abl1, Ass1, Ptrh1, Zbtb43, Kynu, Upp2, Dpp4, Cobll1, Atp5mc3,
Ccdc141, Med19, Acp2, Pex16, Accs, Them7, Pax6, Bbox1, Chp1, Exd1, Rpap1, Spg11, Shf, Dut, Nphp1, Bub1, Sirpa, Lzts3, Mavs, Gpcpd1, Esf1, Ndufaf5, Flrt3, Kif16b, Snx5,
Mgme1, Kat14, Naa20, Ralgapa2, Apmap, Srxn1, Tm9sf4, Dynlrb1, Ggt7, Acss2, Uqcc1, Ergic3, Manbal, Rprd1b, Fitm2, ENSRNOG00000058278, Pkig, ENSRNOG00000059169, Dnttip1, Wfdc3, ENSRNOG00000060501, Cables2, ENSRNOG00000010180, Slc17a9, Dnajc5,
Prpf6, Tmub1, Pmpcb, Rbm48, Pex1, Cdk6, Slc25a13, ENSRNOG00000060069, ENSRNOG00000046556, Wdr91, Creb3l2, Ndufb2, Ssbp1, Cycs, Hibadh, Creb5, Mturn, Fam13a, Mrpl35, Immt, St3gal5, ENSRNOG00000052430, Retsat, Elmod3, Mob1a,
Bola3, Ankrd53, ENSRNOG00000014092, Cct7, Pradc1, Alms1, Copg1, Abtb1, Tmem43, Chchd4, Xpc, Lsm3, Eogt, Arl6ip5, Irak2, Pparg, Washc2c, Zfand4, Ankrd26, Slc6a13, C1rl, Lpcat3, Zfp384, Gabarapl1, Smim10l1,
Plbd1, Ppfibp1, Vcpip1, Asph, ENSRNOG00000053937, Otud6b, Decr1, Maged2, Ndufaf4, Manea, Lyrm2, Pm20d2, Orc3, Rars2, Aco1, Ubap2, Nudt2, Gne, Grhpr, Polr1e, Fbxo10, Tomm5, ENSRNOG00000044636, Baat, Aldob,
Snx30, Trim32, Ccdc171, ENSRNOG00000054330, Ift74, ENSRNOG00000047792, Ak4, Pde4b, Ndc1, Echdc2, Nrdc, ENSRNOG00000052483, ENSRNOG00000052085, Foxd2, ENSRNOG00000051636, Cmpk1, ENSRNOG00000009741, Cyp4a1, Ccdc17, ENSRNOG00000061093, LOC120103378, Eri3, Cdc20, Macf1, Sf3a3,
Ago1, Ago4, Psmb2, Hdac1, Khdrbs1, Gpatch3, Mtfr1l, Tcea3, LOC120103324, Rnf186, ENSRNOG00000042696, Klhdc7a, ENSRNOG00000044599, Zbtb17, ENSRNOG00000060917, Slc25a34, ENSRNOG00000021526, Dhrs3, Mad2l2, Ubiad1, Tardbp, Slc2a5, Errfi1, Camta1, ENSRNOG00000057101,
Nadk, Mrpl20, Eif2ak2, Hnrnpll, Galm, ENSRNOG00000030319, Map4k3, Epas1, Msh2, Mtm1, Birc6, Xdh, Gtf3c2, Abhd1, Wdcp, Laptm4a, Iah1, Atxn7l1, Snx13, ENSRNOG00000004282, Stxbp6, Brms1l, ENSRNOG00000051077, Rps29, ENSRNOG00000050540,
ENSRNOG00000050963, ENSRNOG00000061096, Psma3, Timm9, ENSRNOG00000051449, Syne2, Plek2, Synj2bp, Dpf3, Ptgr2, Aldh6a1, Abcd4, Ylpm1, Dlst, Mlh3, Flvcr2, Sel1l, Ptpn21, Ttc8, ENSRNOG00000037891, LOC120093307, Serpina1, Vrk1, AABR07065589.1, Eif5,
Adss1, Nudt14, Zfp386, Esyt2, Spryd4, Erbb3, Cdk2, Pym1, Bloc1s1, Tmt1b, Dapk3, Rexo1, Tcf3, Reep6, Atp5f1d, Stk11, Plpp2, Rtcb, Washc4, Txnrd1, Uqcc6, Ttc41, LOC120093931, Nr1h4, Scyl2,
Cradd, Dusp6, Kitlg, Glipr1, Caps2, ENSRNOG00000034134, Cand1, Kics2, ENSRNOG00000047598, Rdh7, Osr2, Rnf19a, Ywhaz, Ncald, Rrm2b, Azin1, Oxr1, Eny2, Nudcd1, Deptor, C7h8orf76, Zhx1, Fam91a1, Myc, Chrac1,
Rpl36l1, Oplah, Sharpin, Maf1, Adck5, Slc33a2, ENSRNOG00000045765, Mpst, Nol12, Pla2g6, Cbx7, Mief1, Adsl, Naga, Cyp2d2, Pnpla3, Kiaa0930, Atxn10, Miox, Chkb, ENSRNOG00000045580, Abcd2, Ano6, Adcy6, Mcrs1,
Tmt1a, ENSRNOG00000048932, ENSRNOG00000010103, Atf7, ENSRNOG00000052893, Hnrnpa1, Bkgd, Taf1d, Pin1, Tyk2, Tmem205, Ccdc159, Bmper, Ncapd3, Vps26b, ENSRNOG00000034226, ENSRNOG00000009993, ENSRNOG00000060536, Cenatac, AC105645.5, Mpzl2, Bud13, Hspb2, Man2c1, Ulk3,
Arih1, C8h15orf61, Smad3, Dpp8, Parp16, Mtfmt, Oaz2, Dapk2, Gsta4, Cdc50a, Sh3bgrl2, Zfp949, Plscr4, ENSRNOG00000032374, Pxylp1, Msl2, Tf, Topbp1, Parp3, Rrp9, Amt, C8h3orf62, Slc25a20, LOC120094456, Smarcc1,
Ccdc12, Nbeal2, Mlh1, Epm2aip1, Stt3b, Tgfbr2, Snrpel1, ENSRNOG00000060074, Tcaim, LOC120094411, Lztfl1, ENSRNOG00000047322, Slc25a23, Alkbh7, Frs3, Cnpy3, Mea1, Klhdc3, Tjap1, ENSRNOG00000052724, Cdc5l, ENSRNOG00000052332, ENSRNOG00000061311, ENSRNOG00000056370, Pdcl3,
Hspe1, Spats2l, Clk1, Stradb, ENSRNOG00000058794, Bard1, Tmem169, Pecr, Pnkd, Cnot9, Slc23a3, Wdfy1, ENSRNOG00000053377, ENSRNOG00000056997, ENSRNOG00000060101, Neu2, Agxt, Hdlbp, Ndufv2, ENSRNOG00000015733, Tyms, Rgn, Rpl37a-ps1, Praf2, Prickle3,
Clcn4, Rab9a, Gk, Maged1, Nono, Ogt, ENSRNOG00000049192, Ripply1, Tsc22d3, Pgrmc1, Slc25a5, Zdhhc9, Utp14a, Aifm1, Tafazzin, Haus7, Htatsf1, LOC120093164, ENSRNOG00000058808, Lrp11, Zc3h12d, Rab32, Vta1, Hebp2, Perp,
Il20ra, Pex7, Map7, Bclaf1, Arhgap18, Arg1, Enpp1, Sgk1, Hint3, ENSRNOG00000012775, Sdha, Slc9a3, Slc12a7, Slc6a19, ENSRNOG00000056712, Slc6a18, ENSRNOG00000061518, Tert, Cfap90, Zfp455l1, Dcph1, Tfb1m, Zdhhc14, Tmem181, Sytl3,
Acat2l1, Pnldc1, ENSRNOG00000056441, Slc22a2, Agpat4, ENSRNOG00000055141, Rps6ka2, ENSRNOG00000060438, Dact2, Pdcd2, Prdm9, ENSRNOG00000048190, Leng1, Ndufa3, Zfp329, Zfp954, Zfp865, Isoc2a, Isoc2b, Ppp6r1, Ppp1r12c, Lig1, Ppp5c, Hif3a, Fbxo46,
ENSRNOG00000029745, Cblc, ENSRNOG00000056832, Zfp575, Ethe1, Rabac1, Zfp574, Cic, Pafah1b3, Megf8, ENSRNOG00000057198, Erich4, Bckdha, Exosc5, Ltbp4, Blvrb, Map3k10, Psmc4, Zfp36, Rps16, LOC120100461, Eid2b, Ech1, Capn12, Spint2,
Fam98c, Ggn, Spred3, Aplp1, Hspb6, Proser3, ENSRNOG00000060188, Mir3569, Kmt2b, Sbsn, Pepd, Slc7a10, Rhpn2, Dpy19l3, Pop4, Etfb, Zfp819, Acp4, C1h19orf81, Pold1, Vrk3, Atf5, Nup62, Ptov1, Irf3,
Bcl2l12, Fcgrt, Dhdh, Sphk2, Sult2b1, Gtf2h1, Ldha, Zdhhc13, Slc17a6, Gas2, Ube3a, Mkrn3, Klf13, Tars3, Chsy1, Asb7, Lysmd4, Mef2a, Ttc23, ENSRNOG00000057208, ENSRNOG00000053709, Zfp710, ENSRNOG00000056324, Furin, Slc28a1,
Whamm, Saxo2, Efl1, Abhd17c, Tmem126a, Prcp, Tenm4, Ndufc2, Myo7a, Tsku, Serpinh1, Neu3, Ppme1, C2cd3, Mrpl48, Folr1, Pgap2, Trim68, Fhip1b, Cckbr, Hpx, Taf10, Olfml1, Akip1, Zfp143,
Sbf2, Btbd10, ENSRNOG00000056322, Calca, Pik3c2a, ENSRNOG00000051825, ENSRNOG00000036762, Gde1, Ldaf1, Abca15, ENSRNOG00000061844, Uqcrc2, Cog7, Chp2, Arhgap17, Kdm8, Spns1, Tufm, Cln3, Ino80e, Hirip3, Dctpp1, Znf768, Zfp764, Ctf1,
Zfp668, ENSRNOG00000019585, Armc5, Slc5a2, Pstk, Lhpp, ENSRNOG00000046586, Fam53b, Edrf1, Uros, Bccip, Clrn3, Tcerg1l, Ppp2r2d, Cyp2e1, Ric8a, Sigirr, Nap1l4, Osbpl5, Fadd, Mrgprf, Ighmbp2, Mrpl21, ENSRNOG00000055435, Tcirg1,
Acy3, Nudt8, Cabp2, Aip, Tmem134, Rps6kb2, Pold4, Kdm2a, Rhod, Pc, ENSRNOG00000057099, Rbm4b, Rbm14, AABR07006111.1, Drap1, Bles03, Cfl1, Ovol1, Pcnx3, ENSRNOG00000055501, Vps51, Mir192, Mir194-2, Sf1, Pygm,
ENSRNOG00000055731, Slc22a12, Prdx5, ENSRNOG00000021132, Nudt22, Trpt1, Otub1, Zfta, Plaat5, Dnajb6-ps10, Slc22a28, Slc22a30, Slc22a25, Uqcc3, Ints5, Ganab, ENSRNOG00000019804, Ahnak, Sdhaf2, Cpsf7, Tmem216, Glyatl1, Glyat, Rnu6-65, Kank1,
Cdc37l1, Mir101-2, Brd10, ENSRNOG00000056566, ENSRNOG00000050289, Minpp1, Papss2, Fas, ENSRNOG00000035639, Pcgf5, Cpeb3, Kif11, Cep55, Cyp2c55, Zdhhc16, Exosc1, Ubtd1, Mms19, Morn4, Pi4k2a, Avpi1, Slc25a28, Pax2, Nolc1, Cyp17a1,
ENSRNOG00000012801, Gsto1, ENSRNOG00000052176, Gpam, LOC120100434, Ablim1, ENSRNOG00000055729, Hspa12a, Emx2, Eif3a, Dennd10, Grk5, Usp7, Nagpa, Sec14l5, Rogdi, ENSRNOG00000042344, Dnaaf8, Cdip1, Hmox2, Pam16, Tfap4, Naa60, Prss30, Tedc2,
LOC120099421, Abca3, Traf7, Rps2, Snora78, Ndufb10, Msrb1, Mrps34, Nme3, Eme2, Mapk8ip3, Jpt2, Ift140, Baiap3, Sstr5, Lmf1, Ciao3, Mcrip2, Mettl26, Rab40c, Capn15, Rab11fip3, Luc7l1, Hbq1b, Rhbdf1,
Atp6v0e1, Kcnip1, Wwc1, Mat2b, Hmmr, Nudcd2, ENSRNOG00000056168, Trim7, Zfp879, Zfp354a, Clk4, Sec24a, Vdac1, Sowaha, Rad50, ENSRNOG00000052501, Slc22a5, Slc22a4, Pdlim4, ENSRNOG00000056321, Anxa6, Atox1, Galnt10, Hand1, Cnot8,
Trim11, C10h1orf35, Pld6, Med9, Drg2, Top3a, Smcr8, Usp22, Slc47a1, Sack1g, LOC120095502, Tmem220, Ntn1, Aloxe3, Cntrob, Trappc1, Chd3, Tp53, Tnfsf13, ENSRNOG00000061913, Tmem256, Kctd11, Ppp1r2l1, Neurl4, Eif5a,
Elp5, Gabarap, Asgr1, Mink1, C10h17orf107, Slc25a11, Rnf167, Camta2, ENSRNOG00000014072, Camkk1, P2rx5, ENSRNOG00000057228, Mnt, Dph1, Serpinf1, Abhd15, Tmigd1, ENSRNOG00000007771, Gemin4, Phf12, Proca1, Slc13a2, Poldip2, Vma12, Ift20,
Tnfaip1, Ccnq, ENSRNOG00000053262, Rhot1, Tmem98, Rffl, ENSRNOG00000051079, Aatf, Chct1, Rnft1, Srsf1, Vezf1, Taf11l1, Trim25, Pctp, Nme2, Ankrd40, Acsf2, Prr15l, Scrn2, Osbpl7, Cisd3, Lasp1, Stard3, Pnmt,
Pgap3, Psmd3, Msl1, LOC120095376, Igfbp4, ENSRNOG00000061636, Jup, Dhx58, Stat5b, Stat3, ENSRNOG00000057113, Hsd17b1, Coasy, Plekhh3, Ccr10, Cntnap1, Ezh1, ENSRNOG00000051307, Rnd2, Slc25a39, Itga2b, Nmt1, Mapt, ENSRNOG00000062049, Cdc27,
Mettl2a, Smarcd2, Scn4a, Polg2, Prkca, ENSRNOG00000036745, AC106648.1, Cdc42ep4, Gprc5c, Fdxr, Galk1, Wbp2, Rhbdf2, ENSRNOG00000051978, Srsf2, Tha1, Chmp6, Tepsin, ENSRNOG00000042653, Faap100, Sirt7, ENSRNOG00000060669, Lrrc45, ENSRNOG00000050315, Rab40b,
ENSRNOG00000059559, Fn3krp, Znf750, Gbe1, Hspa13, Adamts1, Hemk2, Mis18a, Mrap, Eva1c, Paxbp1, Ifnar1, Dnajc28, Gart, Son, LOC120095762, Vps26c, ENSRNOG00000001656, Tomm70, Impg2, Plcxd2, Phldb2, C11h3orf52, Usf3, Atp6v1a,
Zbtb20, Timmdc1, Adcy5, Kalrn, Slc12a8, Osbpl11, Pcyt1a, Hes1, Il1rap, Masp1, St6gal1, Dnajb11, Tbccd1, ENSRNOG00000040314, LOC120095693, ENSRNOG00000052500, Comt, Txnrd2, Mir185, Ranbp1, Trmt2a, Prodh1, Aifm3, Ccdc74a, Klhl22,
Serpind1, Yars2, ENSRNOG00000001834, Insr, Trappc5, ENSRNOG00000052420, Ubl3, Slc46a3, ENSRNOG00000045540, Cpsf4, Ptcd1, Arpc1a, Trrap, Bri3, Rsph10b, Rbak, ENSRNOG00000054368, Ttyh3, ENSRNOG00000048107, Fam20c, Znf846, Zfp157, Zscan21, Mcm7, Pop7,
Mogat3, Cldn15, Fis1, Eif4h, Gtf2i, Tyw1, Sbds, Phkg1, Mrps17, Zfp11, Sfswap, Fzd10, ENSRNOG00000000979, Ubc, ENSRNOG00000060862, ENSRNOG00000052704, Ogfod2, Rsrc2, Kntc1, Morn3, Orai1, Camkk2, Vps29, Rad9b, Pptc7,
Tctn1, Hvcn1, Myl2, Pheta1, Brap, ENSRNOG00000001344, Tmem116, Hectd4, Spring1, Rnft2, Nos1, Pebp1, Srrm4, Acads, Sppl3, Tchp, Gltp, Trpv4, Fam222a, Ulk1, Phlpp1, Serpinb8, Clasp1, Slc35f5, Cxcr4,
Eif2d, Avpr1b, Nuak2, Ren, Prelp, Btg2, Kdm5b, Tmem9, F13b, Cfhr2l1, Tpr, Prg4, Edem3, Colgalt2, Lamc1, ENSRNOG00000051975, Kiaa1614, Lhx4, ENSRNOG00000024849, Tor1aip2, Cryzl2, Kiaa0040, Rabgap1l, Snord74b, LOC120096422,
LOC120096374, Dars2, Klhl20, ENSRNOG00000002896, ENSRNOG00000053653, Fmo3, Mettl18, Firrm, Slc19a2, Dcaf6, Pou2f1, Lrrc52, Nos1ap, Dusp12, Sdhc, Pcp4l1, Nr1i3, Ppox, Dcaf8, Casq1, Igsf9, Hnrnpu, Coq8a, ENSRNOG00000053197, Tp53bp2,
Mia3, Mtarc1, Tgfb2, Cenpf, Nsl1, Lpgat1, ENSRNOG00000058314, Slc30a1, Traf5, Ppp2r3b, Fgfrl1, Dgkq, Pcgf3, ENSRNOG00000047302, ENSRNOG00000039890, Zfp951, ENSRNOG00000030216, Pkd2, Hsd17b13, Klhl8, ENSRNOG00000062024, Gpat3, LOC134481705, Cops4, Sec31a,
Hnrnpd, ENSRNOG00000060007, Mrpl1, ENSRNOG00000043813, ENSRNOG00000053840, Cxcl9, Uso1, Rchy1, Thap6, Dck, ENSRNOG00000049481, Uba6, Mir193b, Nfxl1, Atp10d, Commd8, Slc30a9, Ugdh, Klf3, Sod3, Guf1, Gba3, Adgra3, Pacrgl, Qdpr,
Prom1, Cpeb2, Bod1l1, ENSRNOG00000010598, Stx18, Tbc1d14, Afap1, Sh3tc1, Rnvu1-21, Tnip2, Fam193a, Mxd4, Slc5a1, Limk2, Rnf215, Emid1, Dbnl, Tmed4, Ogdh, Hus1, ENSRNOG00000061271, Rab1a, ENSRNOG00000054236, Aftph, Xpo1,
Ahsa2, ENSRNOG00000053274, Rps27a, Clhc1, Acyp2, Erlec1, ENSRNOG00000001531, Asb3, Dlg5, ENSRNOG00000061888, Zfp503, Ap3m1, Adk, ENSRNOG00000006341, Nr1d2, Oxsm, Cep15, Pdhb, Abhd6, Psmc6, Cgrrf1, Gch1, Dad1, Abhd4, Rem2,
Prmt5, Acin1, C15h14orf119, Efs, Thtpa, ENSRNOG00000052566, Nedd8, Gmpr2, Tgm1, ENSRNOG00000061157, Xpo4, Fgf9, ENSRNOG00000061921, Mipep, Ptk2b, Adra1a, Kctd9, Dleu7, Fam124a, Wdfy2, Fdft1, Neil2, Tdh, Mtmr9, Pinx1,
Tnfrsf10b, Nudt18, Dmtn, Xpo7, ENSRNOG00000059143, Gfra2, Nudt15, Vwa8, LOC120097256, Dach1, Commd6, ENSRNOG00000050367, Obi1, Fbxl3, Abcc4, Cldn10, LOC120097090, Stk24, Pcca, Polr3a, Rps24, Pde12, Il17rd, Sema3g, Ercc6,
Tspan14, Eps15l1, Hsh2d, Myo9b, Haus8, Mrpl34, Slc27a1, Lsm4, Pgpep1, Crtc1, Mef2b, Lpar2, LOC120097636, Lzts1, Atp6v1b2, Sh2d4a, LOC120097601, Naf1, LOC120097654, Cbr4, Clcn3, ENSRNOG00000059212, Hpgd, Cldn22, Enpp6,
Irf2, Casp3, Primpol, Cyp4v3, Mtnr1a, Mtus1, ENSRNOG00000062193, Prag1, Purg, Wrn, Pofut3, Plpbp, Ash2l, ENSRNOG00000052879, Gpat4, Smim19, Ckap2, Defb1, Xkr5, Erich1, Coprs, Tubgcp3, ENSRNOG00000051474, ENSRNOG00000059439, Abhd13,
Fbp2, Cdk20, Cntnap3, Slc71a2, ENSRNOG00000050485, ENSRNOG00000059954, Agtpbp1, Kif27, Idnk, ENSRNOG00000055099, Txndc15, Camlg, Prr7, ENSRNOG00000047752, Slc34a1, Nop16, Higd2a, ENSRNOG00000060331, Fbxw17, ENSRNOG00000058611, Susd3, Phf2, ENSRNOG00000026564, ENSRNOG00000057010, Nhlrc1,
LOC120098056, LOC120098043, ENSRNOG00000061345, Nedd9, Nol7, Mcur1, Rnf182, ENSRNOG00000016390, Dsp, ENSRNOG00000054220, Bphl, Ripk1, Serpinb6a, Serpinb1a, Irf4, Agtr1a, Tdp2, Acot13, ENSRNOG00000046636, ENSRNOG00000050933, ENSRNOG00000054700, Zkscan3, Yae1, Map3k8, ENSRNOG00000052633

Transcription factor: Hnf4a (hepatocyte nuclear factor 4, alpha)
